negative regulation of protein localization to chromatin
Macaca mulatta, Gene Ontology annotations

Any process that stops, prevents, or reduces the frequency, rate or extent of protein localization to chromatin.

Identifier: GO:0120186
Synonyms: negative regulation of protein localisation to chromatin
Parent terms: is a negative regulation of protein localization; is a regulation of protein localization to chromatin
Regulates: negatively regulates protein localization to chromatin
Aspect: biological process
Evidence codes: IEA electronic annotation

Genes annotated directly: involved in, IEA (9):
- SPI1 (Spi-1 proto-oncogene)
- VCP (valosin containing protein)
- AURKB (aurora kinase B)
- RNF4 (ring finger protein 4)
- JAK2 (Janus kinase 2)
- PIAS4 (protein inhibitor of activated STAT 4)
- CDK9 (cyclin dependent kinase 9)
- SIRT6 (sirtuin 6)
- PRKACA (protein kinase cAMP-activated catalytic subunit alpha)
